DisGeNET
Organism: Homo sapiens
Source: Enrichr
Each entry lists genes associated with a disease.

RBM28, POMC, PCSK1, CTNNB1, BRAF, GCG, NFKB2, GLI3 (Secondary Adrenal Insufficiency)
EXT2, PTHLH, HSPG2, BCL2, SDC2, EXT1 (Secondary Peripheral Chondrosarcoma)
C5, GSK3B, IFNG, LEP, LEPR (Secondary Peritonitis)
TTR, FOXC1, LOXL1, LTBP2, PITX2 (Secondary glaucoma)
ERBB2, NEU1, NEURL1, FGF2, LGALS7, LGALS7B, NME1, TP53 (Secondary malignant neoplasm of axilla)
CXCL12, KRT19, ERBB2, PRAF2, SMS, TAC1 (Secondary malignant neoplasm of bone marrow)
POMC, BRMS1, GJA1, IGF1R, NME1, SDCBP, TP53 (Secondary malignant neoplasm of female breast)
PELP1, SPINT2, CDH1, BRCA1, ATN1, TP53, ALK (Secondary malignant neoplasm of ovary)
CD82, CXCR4, AURKA, PTEN, NDRG1 (Secondary malignant neoplasm of prostate)
NTRK3, CD6, ERBB2, BRCA2, PLIN2, ETV6, STAT5A (Secretory breast carcinoma)
HCAR3, UVRAG, TH, RAB38, ENO1, ENO2, SPP1 (Segmental vitiligo)
IMPA2, COG4, SCN1A, SCN2A, ANO3, STX1B, GABRG2, SCN1B (Seizure, Febrile, Complex)
IMPA2, SCN1A, SCN2A, ANO3, STX1B, GABRG2, SCN1B (Seizure, Febrile, Simple)
GJA1, CDH3, FLNA, LTBP3, ATR, TP63 (Selective tooth agenesis)
ARSB, CBS, BHMT, DMGDH, HOMER1 (Selenium measurement)
APP, GRN, MAPT, SLC9A8, CP, DNMT1, SLC6A3, TREM2 (Senile Paranoid Dementia)
BMP4, CRP, CAT, NOG, NTF3, SPP1 (Senile sclerosis of aortic cusp)
GJB1, RTN2, TRPA1, MFN2, KIF1B, PDYN (Sensory Disorders)
TGFB1, MAPT, STAT1, IFNG, CASP3, APOE, CLU (Sensory denervation disorder)
TYMP, DSP, IDH1, SGCG, SLC12A6, SURF1, IDH2, LITAF (Sensory polyneuropathy)
GTF2I, OXTR, GNB3, GAD1, TSPO, DRD4, PHOBS (Separation Anxiety Disorder)
SERPINB2, CAT, SERPINE1, AMBP, MIR150 (Sepsis due to urinary tract infection)
IL6, PRSS1, ST14, SERAC1, MBL2, MBL3P (Sepsis of the newborn)
GNAO1, HLA-DQB1, HLA-DQB2, HLA-DRB1, RBM45 (Sequoiosis)
CRYGD, CXCL8, ZAP70, IRF5, CD19, CCL2, CD27, TNF (Seronegative rheumatoid arthritis)
ERBB2, MYC, DERL2, BRAF, KRAS (Serous cystadenoma, borderline malignancy)
HPCA, MRC1, FSCN1, PTCH1, ANXA10, BRAF, KRAS (Serrated adenocarcinoma)
BRAF, KRAS, CALR, TRIM21, EGFR (Serrated polyp)
KRT18, HSD17B1, DICER1, VIM, FOXL2, INSL3 (Sertoli-Leydig Cell Tumor)
HSD17B3, DICER1, DROSHA, RNASE3, INSL3 (Sertoli-Leydig cell tumor of ovary)
CFH, ALB, FN1, CSN1S1, THY1, CCDC62 (Serum Sickness)
FRMD5, CHRNA3, GCKR, HPN-AS1, HPN, PSMC3, MIR22HG, RPS11 (Serum albumin measurement)
SLC26A3, MAGED2, SLC12A1, BSND, CLCNKB, CLCNKA, KCNJ1 (Serum chloride level decreased (finding))
PKLR, TFR2, HFE, HAMP, KIF23, BCS1L, STEAP3 (Serum iron raised)
MAX, CA1, FNTB, CHURC1-FNTB, NBDY, PPCDC (Serum zinc measurement)
DCLRE1C, ADA, NFKB2, RAG1, RAG2 (Severe B lymphocytopenia)
NQO1, NFKBIA, SFTPC, MIR219A1, TIRAP, TNF, TLR5, NFE2L2 (Severe Bronchopulmonary Dysplasia)
GRIP1, FRAS1, IL10, STIM1, HLA-C, FREM2, FOXN1 (Severe T-cell immunodeficiency)
SGCG, SGCA, DMD, SSPN, UTRN (Severe autosomal recessive muscular dystrophy of childhood - North African type (disorder))
VAC14, ZFP57, INSR, HYMAI, PEX7, ERCC6, FIG4 (Severe failure to thrive)
